Organism: Homo sapiens
Source: miEAA, miRPathDB GO Biological process mature

microRNAs (5):
hsa-miR-124-3p, hsa-miR-21-5p, hsa-miR-27a-3p, hsa-miR-34a-5p, hsa-miR-362-5p

microRNA set: regulation of necrotic cell death
